Transcription factor: ELF4 (E74 like ETS transcription factor 4)
Species: Homo sapiens
Database: ChEA3 tissue library, cervix
Content: genes co-expressed with the factor in samples of this tissue

Co-expressed genes (300):
DMTN, HMGA1, ZNF865, VPS37C, CAPNS1, SCAF1, STXBP2, SAMD1, ELK1, UBQLN4, RRAS, ZNF784, TSC22D4, PPDPF, ZNF768, ZDHHC9, RAB11B, SLC41A1, EEFSEC, BTBD2, ARL8A, FNTB, PRR12, AC005077.14, PFKP,
ZNF385A, HSPBP1, SMG7, RHOC, SPINDOC, PPP6R1, SPATC1L, CPTP, ZYX, FKBP8, FBRSL1, CHERP, NR1H2, CIZ1, TCF3, LY6K, GNA11, LASP1, PMF1, NR1D1, NACC1, SF3A2, MAP1S, FSCN1, ZNF358,
PRKCSH, RELA, SH3GL1, AGPAT2, TNFRSF1A, FXYD5, HDGF, RAVER1, A4GALT, MBD6, BCL9L, PRPF19, RHOD, SAMD10, SPRYD3, CARM1, RAB5C, WIZ, AC112497.1, PRKAR1B, GIT1, RAB40C, FHL3, RASA3, ALDOA,
ARHGDIA, FBL, NFKBIL1, WBP1LP2, S100A16, CHMP4B, SERPINF2, B4GALT2, COTL1, RAB35, CRTC2, FOXF2, MED25, ZNF653, CAMSAP3, PIAS4, DVL3, SZRD1, ILRUN, NHSL3, ARF1, SHKBP1, GNB2, RTL8A, ZNF282,
PIGT, SCAMP2, ATN1, C1QL1, FLOT2, PLP2, EMD, MEN1, ZNF777, SEPTIN9, SSTR5, CCDC86, SH2B2, GNMT, PPME1, MAPKAPK3, TEAD4, CSK, PATL1, SGTA, EEF2, CTDNEP1, UBL4A, U2AF2, ZMIZ2,
KLF16, RNF208, GDI1, PTPN23, RP11-565P22.6, RNF44, TNNT1, SETD1A, RP13-128O4.3, BORCS8-MEF2B, PFN1, F8A1, TAGLN2, LHPP, SYDE1, PPP1R14B, GARIN5A, PRR14, RAD23A, GORASP1, SLC38A5, KLK1, UBAP2L, MCRIP2P1, TMEM164,
CANT1, THAP4, PEX14, PCGF2, RARA, B4GALT7, RNF187, ZNF579, JUP, ATXN2L, CST3, RPS6KA4, TRIM29, BRPF3, PPP4C, IZUMO4, YIPF2, BCL7B, SRP68, UBALD2, EFHD2, GATAD2A, CCDC124, CYP2S1, AGPAT1,
NOL3, TMEM92, SRM, SIX2, CDC37, RPS11, EFNA3, HSPB1, ARRDC2, MGLL, ANXA11, PSMD4P1, RAB11FIP5, SEMA4B, IL22RA1, TICAM1, DNAAF5, FA2H, INTS15, UBQLN4P1, PRRC2A, TUBA4A, CDK5R2, LRP5, MEF2D,
NOC4L, FARSA, DAP, HMG20B, VEGFB, PLCB3, CDC34, ZNF787, DDX54, TAF6, R3HDM4, AP1S1, ZBTB12, NOB1, AATF, CAPG, NIBAN2, RP11-460E7.8, PIERCE1, RBM42, STX1A, ZNF672, ZNF609, ORAI1, RPL18,
PREB, PKM, TBC1D13, SNX8, C19orf33, RPL28, FAM222B, PLIN3, ZDHHC3, C11orf24, B4GALT3, PRDX5, RNF220, ATP5MF-PTCD1, FBRS, MIF, C3, TTC9B, EIF2AK1, KCTD15, PEMT, AC006011.4, NCOR2, PANX2, DUSP7,
BAG6, PPP1R11, ZNRF2P1, CDC42EP1, AC068134.10, ZNF395, TXNDC11, ZNF524, CRIP1, CCDC120, MSLNL, SAMD4B, WASF2, ARID3C, SORBS3, TLE5, PGLS, SNX33, EVPLL, HYI, POLD2, CHTF8, GRIN2D, UPF1, DOK4,
MINK1, KRT83, KLF5, TRIP10, TRIM26, PLEKHN1, ABHD17C, IRAK1, OTX1, AC005943.2, NCOA6, LOXL2, SF3B4, SLC25A6, PPAN-P2RY11, MARK2, RP11-5A19.5, CMTM1, SERPINB6, KRTAP5-1, RP11-343C2.11, SP2, CDR2L, CDCA7L, TK1
